Organism: Homo sapiens
Source: miEAA, GO Annotations indirect mature

microRNAs (1102):
hsa-miR-4739, hsa-miR-3689b-3p, hsa-miR-4724-5p, hsa-miR-548j-5p, hsa-miR-1307-3p, hsa-miR-4668-3p, hsa-miR-4723-3p, hsa-miR-557, hsa-miR-125a-5p, hsa-miR-4515, hsa-miR-6879-5p, hsa-miR-4760-3p, hsa-miR-510-3p, hsa-miR-622, hsa-miR-9-5p, hsa-miR-4766-3p, hsa-miR-4460, hsa-miR-548h-3p, hsa-miR-642a-5p, hsa-miR-6789-5p, hsa-miR-4754, hsa-miR-652-3p, hsa-miR-3611, hsa-miR-513b-5p, hsa-miR-4706,
hsa-miR-1304-3p, hsa-miR-3187-3p, hsa-miR-3152-5p, hsa-miR-5787, hsa-miR-509-5p, hsa-miR-126-3p, hsa-miR-518e-3p, hsa-miR-519a-3p, hsa-miR-5008-3p, hsa-miR-6867-3p, hsa-miR-7155-5p, hsa-miR-671-5p, hsa-miR-605-3p, hsa-miR-3666, hsa-miR-125b-1-3p, hsa-miR-4523, hsa-miR-34b-5p, hsa-miR-4732-5p, hsa-miR-3199, hsa-miR-302d-3p, hsa-miR-892c-5p, hsa-miR-3681-3p, hsa-miR-3148, hsa-miR-4794, hsa-miR-501-3p,
hsa-miR-4699-3p, hsa-miR-548ae-5p, hsa-miR-214-3p, hsa-miR-1288-3p, hsa-miR-302b-3p, hsa-miR-6876-5p, hsa-miR-329-3p, hsa-miR-450a-1-3p, hsa-miR-527, hsa-miR-26a-5p, hsa-miR-4698, hsa-miR-4306, hsa-miR-593-3p, hsa-miR-181d-5p, hsa-miR-548av-5p, hsa-miR-548ab, hsa-miR-148a-3p, hsa-miR-518d-3p, hsa-miR-4657, hsa-miR-3939, hsa-miR-6838-5p, hsa-miR-193b-3p, hsa-miR-181c-3p, hsa-miR-124-5p, hsa-miR-32-3p,
hsa-miR-511-3p, hsa-miR-5186, hsa-miR-583, hsa-miR-6861-5p, hsa-miR-4649-3p, hsa-miR-548ap-3p, hsa-miR-10a-5p, hsa-miR-1470, hsa-miR-320d, hsa-miR-769-3p, hsa-miR-506-5p, hsa-miR-4272, hsa-miR-335-3p, hsa-miR-4720-3p, hsa-miR-4798-5p, hsa-miR-3942-3p, hsa-miR-4294, hsa-miR-1273h-5p, hsa-miR-450a-2-3p, hsa-miR-4451, hsa-miR-6515-3p, hsa-miR-376c-5p, hsa-miR-6737-5p, hsa-miR-1910-3p, hsa-miR-183-3p,
hsa-miR-518c-5p, hsa-miR-6780b-5p, hsa-miR-7161-5p, hsa-let-7b-5p, hsa-miR-4473, hsa-miR-4287, hsa-miR-4302, hsa-miR-1277-5p, hsa-miR-6506-5p, hsa-miR-548x-3p, hsa-miR-664a-5p, hsa-miR-4507, hsa-miR-6790-3p, hsa-miR-4301, hsa-miR-508-5p, hsa-miR-548am-5p, hsa-miR-6780b-3p, hsa-miR-7977, hsa-miR-378a-3p, hsa-miR-4714-5p, hsa-miR-7114-5p, hsa-miR-7110-3p, hsa-miR-9-3p, hsa-miR-6761-5p, hsa-miR-5001-5p,
hsa-miR-6083, hsa-miR-4266, hsa-miR-5681b, hsa-miR-198, hsa-miR-4433a-3p, hsa-miR-7844-5p, hsa-miR-3612, hsa-miR-149-3p, hsa-miR-633, hsa-miR-490-3p, hsa-miR-345-3p, hsa-miR-4501, hsa-miR-4514, hsa-miR-3133, hsa-miR-6812-3p, hsa-miR-4254, hsa-miR-125b-5p, hsa-miR-122b-5p, hsa-miR-875-5p, hsa-miR-6877-5p, hsa-miR-7159-5p, hsa-miR-452-3p, hsa-miR-6757-5p, hsa-miR-548as-3p, hsa-miR-301a-5p,
hsa-miR-1270, hsa-miR-4774-3p, hsa-miR-203a-3p, hsa-miR-422a, hsa-miR-130a-3p, hsa-miR-4534, hsa-miR-519d-5p, hsa-miR-219a-2-3p, hsa-miR-1302, hsa-miR-3662, hsa-miR-377-5p, hsa-miR-4755-5p, hsa-miR-3202, hsa-miR-1283, hsa-miR-5006-3p, hsa-miR-4678, hsa-miR-5683, hsa-miR-6808-5p, hsa-miR-6778-3p, hsa-miR-550b-3p, hsa-miR-5583-5p, hsa-miR-181a-5p, hsa-miR-548k, hsa-miR-541-3p, hsa-miR-4424,
hsa-miR-526b-3p, hsa-miR-4743-5p, hsa-miR-539-5p, hsa-miR-3944-5p, hsa-miR-320c, hsa-miR-509-3-5p, hsa-miR-6740-3p, hsa-miR-548ad-5p, hsa-miR-8082, hsa-miR-6888-5p, hsa-miR-335-5p, hsa-miR-548o-5p, hsa-miR-3129-5p, hsa-miR-93-5p, hsa-miR-6074, hsa-miR-514b-3p, hsa-miR-3913-5p, hsa-miR-4664-5p, hsa-miR-495-3p, hsa-miR-503-3p, hsa-miR-4742-5p, hsa-miR-34b-3p, hsa-miR-4684-3p, hsa-miR-106a-5p, hsa-miR-449c-5p,
hsa-miR-644a, hsa-miR-759, hsa-miR-4789-3p, hsa-miR-766-5p, hsa-miR-22-3p, hsa-miR-548w, hsa-miR-4668-5p, hsa-miR-500a-3p, hsa-miR-4499, hsa-miR-4505, hsa-miR-7849-3p, hsa-miR-8052, hsa-miR-100-5p, hsa-miR-4804-3p, hsa-miR-520g-3p, hsa-miR-6817-3p, hsa-miR-6840-3p, hsa-miR-340-5p, hsa-miR-6507-3p, hsa-miR-188-3p, hsa-miR-29a-3p, hsa-miR-4489, hsa-miR-138-1-3p, hsa-miR-499a-3p, hsa-miR-1976,
hsa-miR-744-5p, hsa-miR-3126-5p, hsa-miR-505-5p, hsa-miR-5706, hsa-let-7c-5p, hsa-miR-3908, hsa-miR-6832-5p, hsa-miR-4632-5p, hsa-miR-142-5p, hsa-miR-221-5p, hsa-miR-130a-5p, hsa-miR-218-5p, hsa-miR-4667-5p, hsa-miR-429, hsa-miR-6131, hsa-miR-124-3p, hsa-miR-1295b-3p, hsa-miR-375-3p, hsa-miR-6124, hsa-miR-574-5p, hsa-miR-4284, hsa-miR-485-5p, hsa-miR-190a-3p, hsa-miR-4750-3p, hsa-miR-548x-5p,
hsa-miR-519b-3p, hsa-miR-4466, hsa-miR-520a-3p, hsa-miR-145-3p, hsa-miR-6771-3p, hsa-miR-4695-5p, hsa-miR-6804-3p, hsa-miR-29c-3p, hsa-miR-194-3p, hsa-miR-6864-3p, hsa-miR-1267, hsa-miR-24-2-5p, hsa-miR-518b, hsa-miR-520f-3p, hsa-miR-30c-1-3p, hsa-miR-670-5p, hsa-miR-6736-3p, hsa-miR-3679-3p, hsa-miR-199b-5p, hsa-miR-6844, hsa-miR-3940-5p, hsa-miR-1185-1-3p, hsa-miR-502-3p, hsa-miR-6722-5p, hsa-miR-664a-3p,
hsa-miR-376c-3p, hsa-miR-377-3p, hsa-miR-3926, hsa-miR-6860, hsa-miR-548t-3p, hsa-miR-6516-5p, hsa-miR-122-5p, hsa-miR-1262, hsa-miR-940, hsa-miR-3605-3p, hsa-miR-548i, hsa-miR-494-3p, hsa-miR-4282, hsa-miR-3153, hsa-miR-4653-5p, hsa-miR-1260a, hsa-miR-513c-3p, hsa-miR-7114-3p, hsa-miR-3691-5p, hsa-miR-6781-3p, hsa-miR-4681, hsa-miR-576-5p, hsa-miR-8073, hsa-miR-4709-3p, hsa-miR-6747-5p,
hsa-miR-6799-3p, hsa-miR-3606-3p, hsa-miR-200b-3p, hsa-miR-30d-5p, hsa-miR-658, hsa-miR-6893-5p, hsa-miR-2113, hsa-miR-491-3p, hsa-miR-4749-5p, hsa-miR-6788-5p, hsa-miR-224-5p, hsa-miR-5703, hsa-miR-5585-3p, hsa-miR-506-3p, hsa-miR-6086, hsa-miR-4510, hsa-miR-548p, hsa-miR-142-3p, hsa-miR-222-3p, hsa-miR-342-3p, hsa-miR-3144-3p, hsa-miR-4646-5p, hsa-miR-365b-3p, hsa-miR-519c-3p, hsa-miR-301b-5p,
hsa-miR-4646-3p, hsa-miR-9500, hsa-miR-3171, hsa-let-7e-5p, hsa-miR-363-3p, hsa-miR-6504-5p, hsa-miR-92b-3p, hsa-miR-7-5p, hsa-miR-1285-3p, hsa-miR-1179, hsa-miR-578, hsa-miR-5693, hsa-miR-548l, hsa-miR-4252, hsa-miR-200c-3p, hsa-miR-4694-5p, hsa-miR-3151-3p, hsa-miR-3151-5p, hsa-miR-766-3p, hsa-miR-3605-5p, hsa-miR-1279, hsa-miR-548bb-3p, hsa-miR-4446-5p, hsa-miR-4763-3p, hsa-miR-6824-5p,
hsa-miR-4434, hsa-miR-1271-5p, hsa-miR-423-3p, hsa-miR-5189-5p, hsa-miR-548t-5p, hsa-miR-15b-5p, hsa-miR-4474-5p, hsa-miR-5589-3p, hsa-miR-6820-3p, hsa-miR-34c-5p, hsa-miR-409-3p, hsa-miR-548au-5p, hsa-miR-548h-5p, hsa-miR-3689a-3p, hsa-miR-6859-5p, hsa-miR-4795-5p, hsa-miR-1229-3p, hsa-miR-3617-3p, hsa-miR-4727-3p, hsa-miR-4289, hsa-miR-3614-5p, hsa-miR-19b-3p, hsa-miR-4502, hsa-miR-6730-5p, hsa-miR-6758-5p,
hsa-miR-6839-3p, hsa-miR-5191, hsa-miR-1252-5p, hsa-miR-548c-3p, hsa-miR-211-5p, hsa-miR-887-5p, hsa-miR-146b-3p, hsa-miR-3973, hsa-miR-16-1-3p, hsa-miR-6734-3p, hsa-miR-454-3p, hsa-miR-192-5p, hsa-miR-4786-3p, hsa-miR-4650-3p, hsa-miR-3064-5p, hsa-miR-1260b, hsa-miR-3667-3p, hsa-miR-6861-3p, hsa-miR-382-3p, hsa-miR-4677-5p, hsa-miR-496, hsa-miR-3134, hsa-miR-651-3p, hsa-miR-135b-5p, hsa-miR-301a-3p,
hsa-miR-342-5p, hsa-miR-552-3p, hsa-miR-548an, hsa-miR-211-3p, hsa-miR-6779-5p, hsa-miR-6739-3p, hsa-miR-8066, hsa-miR-501-5p, hsa-miR-6772-3p, hsa-miR-3665, hsa-miR-3118, hsa-miR-874-3p, hsa-miR-365a-3p, hsa-miR-4778-3p, hsa-miR-6842-5p, hsa-miR-7162-3p, hsa-miR-5591-3p, hsa-miR-6511a-5p, hsa-miR-4500, hsa-miR-6768-5p, hsa-miR-4273, hsa-miR-6508-5p, hsa-miR-605-5p, hsa-miR-7851-3p, hsa-miR-4714-3p,
hsa-miR-7703, hsa-miR-520h, hsa-miR-518f-3p, hsa-miR-5586-3p, hsa-miR-1247-3p, hsa-miR-1915-3p, hsa-miR-650, hsa-miR-6783-3p, hsa-miR-223-3p, hsa-miR-450b-3p, hsa-miR-208b-5p, hsa-miR-1224-3p, hsa-miR-505-3p, hsa-miR-640, hsa-miR-518c-3p, hsa-miR-132-3p, hsa-miR-8056, hsa-miR-4271, hsa-miR-6825-5p, hsa-miR-610, hsa-miR-548z, hsa-miR-548j-3p, hsa-miR-6812-5p, hsa-miR-216a-5p, hsa-miR-20a-3p,
hsa-miR-612, hsa-miR-6130, hsa-miR-708-5p, hsa-miR-6833-5p, hsa-miR-3916, hsa-miR-139-5p, hsa-let-7g-5p, hsa-miR-5701, hsa-miR-362-3p, hsa-miR-4779, hsa-miR-6507-5p, hsa-miR-6816-3p, hsa-miR-484, hsa-miR-659-3p, hsa-miR-4803, hsa-let-7i-5p, hsa-miR-4307, hsa-miR-3680-3p, hsa-miR-4789-5p, hsa-miR-4304, hsa-miR-4670-3p, hsa-miR-6881-3p, hsa-miR-548ac, hsa-miR-1287-5p, hsa-miR-32-5p,
hsa-miR-548aw, hsa-miR-106b-5p, hsa-miR-4780, hsa-miR-1207-5p, hsa-miR-4768-5p, hsa-miR-1468-3p, hsa-miR-6835-5p, hsa-miR-221-3p, hsa-miR-26a-1-3p, hsa-miR-24-3p, hsa-miR-548az-5p, hsa-miR-524-5p, hsa-miR-5089-5p, hsa-miR-6752-5p, hsa-miR-6873-5p, hsa-miR-3124-3p, hsa-miR-1911-3p, hsa-miR-3135b, hsa-miR-4298, hsa-miR-92a-3p, hsa-miR-4672, hsa-miR-7106-5p, hsa-miR-3130-3p, hsa-miR-5582-5p, hsa-miR-1908-5p,
hsa-miR-182-5p, hsa-miR-15a-5p, hsa-miR-130b-3p, hsa-miR-6500-3p, hsa-miR-8089, hsa-miR-425-3p, hsa-miR-877-3p, hsa-miR-548s, hsa-miR-6832-3p, hsa-miR-30b-3p, hsa-miR-4700-5p, hsa-miR-6810-5p, hsa-miR-204-5p, hsa-miR-629-5p, hsa-miR-4491, hsa-miR-155-5p, hsa-miR-27b-3p, hsa-miR-433-3p, hsa-miR-184, hsa-miR-939-3p, hsa-miR-6809-3p, hsa-miR-548as-5p, hsa-miR-7111-3p, hsa-miR-613, hsa-miR-208a-5p,
hsa-miR-181b-5p, hsa-miR-146a-5p, hsa-miR-550a-5p, hsa-miR-153-3p, hsa-miR-4701-3p, hsa-miR-6895-5p, hsa-miR-1248, hsa-miR-5681a, hsa-miR-103a-3p, hsa-miR-421, hsa-miR-4752, hsa-miR-7110-5p, hsa-miR-6514-3p, hsa-miR-6740-5p, hsa-miR-6132, hsa-miR-6892-5p, hsa-miR-4756-5p, hsa-miR-140-3p, hsa-miR-3921, hsa-miR-7976, hsa-miR-520e-3p, hsa-miR-4651, hsa-miR-4641, hsa-miR-33a-3p, hsa-miR-6785-5p,
hsa-miR-3150b-3p, hsa-miR-183-5p, hsa-miR-5700, hsa-miR-376b-5p, hsa-miR-1236-5p, hsa-miR-6731-5p, hsa-miR-6836-5p, hsa-miR-302e, hsa-miR-6787-3p, hsa-miR-200b-5p, hsa-miR-3121-3p, hsa-miR-6731-3p, hsa-miR-33b-5p, hsa-miR-6499-3p, hsa-miR-190b-5p, hsa-miR-3609, hsa-miR-1-5p, hsa-miR-561-3p, hsa-miR-548g-5p, hsa-miR-4418, hsa-miR-6512-3p, hsa-miR-4635, hsa-miR-8053, hsa-miR-488-5p, hsa-miR-7847-3p,
hsa-miR-95-5p, hsa-miR-3173-5p, hsa-miR-5192, hsa-miR-1252-3p, hsa-miR-424-5p, hsa-miR-6833-3p, hsa-miR-4729, hsa-miR-1265, hsa-miR-665, hsa-miR-6848-3p, hsa-miR-3177-5p, hsa-miR-4498, hsa-miR-146a-3p, hsa-miR-765, hsa-miR-6810-3p, hsa-miR-764, hsa-miR-6129, hsa-miR-548ar-5p, hsa-miR-6849-3p, hsa-miR-320a-3p, hsa-miR-6862-5p, hsa-miR-3674, hsa-miR-16-5p, hsa-miR-6871-3p, hsa-miR-2110,
hsa-miR-145-5p, hsa-miR-6514-5p, hsa-miR-582-5p, hsa-miR-5689, hsa-miR-135b-3p, hsa-miR-129-5p, hsa-miR-4455, hsa-miR-581, hsa-miR-3197, hsa-miR-548u, hsa-miR-6073, hsa-miR-17-5p, hsa-let-7f-5p, hsa-miR-6803-5p, hsa-miR-3183, hsa-miR-6133, hsa-miR-3912-5p, hsa-miR-6513-3p, hsa-miR-936, hsa-miR-92a-1-5p, hsa-miR-7156-5p, hsa-miR-548aq-3p, hsa-miR-3065-3p, hsa-miR-17-3p, hsa-miR-922,
hsa-miR-6875-5p, hsa-miR-412-3p, hsa-miR-7112-5p, hsa-miR-199a-5p, hsa-miR-4786-5p, hsa-miR-3671, hsa-miR-2276-3p, hsa-miR-4753-3p, hsa-miR-548ah-5p, hsa-miR-588, hsa-miR-4709-5p, hsa-miR-5582-3p, hsa-miR-1237-3p, hsa-miR-548d-3p, hsa-miR-143-3p, hsa-miR-192-3p, hsa-miR-517a-3p, hsa-miR-3667-5p, hsa-miR-6852-5p, hsa-miR-20b-5p, hsa-miR-6890-3p, hsa-miR-6774-3p, hsa-miR-33b-3p, hsa-miR-4695-3p, hsa-miR-1912-3p,
hsa-miR-6769a-5p, hsa-miR-154-5p, hsa-miR-3127-3p, hsa-miR-128-3p, hsa-miR-8055, hsa-miR-520d-3p, hsa-miR-642a-3p, hsa-let-7d-5p, hsa-miR-3659, hsa-miR-4765, hsa-miR-4438, hsa-miR-4638-3p, hsa-miR-455-3p, hsa-miR-4796-3p, hsa-miR-573, hsa-miR-3681-5p, hsa-miR-7113-3p, hsa-miR-320b, hsa-miR-193b-5p, hsa-miR-499b-5p, hsa-miR-18a-3p, hsa-miR-6717-5p, hsa-miR-6781-5p, hsa-miR-6867-5p, hsa-miR-196a-3p,
hsa-miR-6756-5p, hsa-miR-4772-3p, hsa-miR-5590-3p, hsa-miR-548a-5p, hsa-miR-144-5p, hsa-miR-26b-5p, hsa-miR-1236-3p, hsa-miR-1324, hsa-miR-577, hsa-miR-619-5p, hsa-miR-6753-5p, hsa-miR-4685-3p, hsa-miR-548n, hsa-miR-34a-5p, hsa-miR-122-3p, hsa-miR-3646, hsa-miR-517c-3p, hsa-miR-3173-3p, hsa-miR-597-5p, hsa-miR-197-5p, hsa-miR-7160-5p, hsa-miR-30c-5p, hsa-miR-545-3p, hsa-miR-3690, hsa-miR-331-5p,
hsa-miR-548c-5p, hsa-miR-1-3p, hsa-miR-548d-5p, hsa-miR-4435, hsa-miR-222-5p, hsa-miR-6794-3p, hsa-miR-3122, hsa-miR-664b-3p, hsa-miR-215-5p, hsa-miR-302d-5p, hsa-miR-515-3p, hsa-miR-1200, hsa-miR-19a-3p, hsa-miR-6733-5p, hsa-miR-4537, hsa-miR-6728-3p, hsa-miR-4283, hsa-miR-503-5p, hsa-miR-101-3p, hsa-miR-4492, hsa-miR-615-3p, hsa-miR-23b-3p, hsa-miR-4429, hsa-miR-6868-3p, hsa-miR-449a,
hsa-miR-31-5p, hsa-miR-4468, hsa-miR-135a-5p, hsa-miR-30a-5p, hsa-miR-301b-3p, hsa-miR-6878-3p, hsa-miR-6865-3p, hsa-miR-199a-3p, hsa-miR-204-3p, hsa-miR-507, hsa-miR-4645-5p, hsa-miR-4263, hsa-miR-3919, hsa-miR-548e-5p, hsa-miR-6513-5p, hsa-miR-4716-5p, hsa-miR-1305, hsa-miR-8063, hsa-miR-367-3p, hsa-miR-522-3p, hsa-miR-4469, hsa-miR-548bb-5p, hsa-miR-8080, hsa-miR-6505-5p, hsa-miR-630,
hsa-miR-623, hsa-miR-1276, hsa-miR-4666a-5p, hsa-miR-497-5p, hsa-miR-20b-3p, hsa-miR-607, hsa-miR-4793-3p, hsa-miR-6715b-3p, hsa-miR-374a-3p, hsa-miR-4311, hsa-miR-6127, hsa-miR-548ae-3p, hsa-miR-676-3p, hsa-miR-1250-3p, hsa-miR-30b-5p, hsa-miR-548am-3p, hsa-miR-561-5p, hsa-miR-6766-5p, hsa-miR-186-3p, hsa-miR-296-3p, hsa-miR-6828-5p, hsa-miR-1185-2-3p, hsa-miR-675-5p, hsa-miR-1343-3p, hsa-miR-3163,
hsa-miR-3672, hsa-miR-3942-5p, hsa-miR-3190-3p, hsa-miR-4775, hsa-miR-6839-5p, hsa-miR-378j, hsa-miR-4319, hsa-miR-3941, hsa-miR-133a-5p, hsa-miR-3159, hsa-miR-544a, hsa-miR-519e-3p, hsa-miR-6811-3p, hsa-miR-512-3p, hsa-miR-6838-3p, hsa-miR-500b-5p, hsa-miR-4728-5p, hsa-let-7f-2-3p, hsa-miR-199b-3p, hsa-miR-520d-5p, hsa-miR-5007-3p, hsa-miR-6509-5p, hsa-miR-4667-3p, hsa-miR-2682-5p, hsa-miR-3156-3p,
hsa-miR-548aj-5p, hsa-miR-4423-5p, hsa-miR-4781-3p, hsa-miR-548b-5p, hsa-miR-197-3p, hsa-miR-1208, hsa-miR-4644, hsa-miR-548y, hsa-miR-5680, hsa-miR-5197-5p, hsa-miR-202-3p, hsa-miR-3929, hsa-miR-4524b-3p, hsa-miR-638, hsa-miR-4633-5p, hsa-miR-4495, hsa-miR-6851-5p, hsa-miR-4476, hsa-miR-6799-5p, hsa-miR-3166, hsa-miR-3129-3p, hsa-miR-302b-5p, hsa-miR-92a-2-5p, hsa-miR-3120-3p, hsa-miR-559,
hsa-miR-6807-5p, hsa-miR-4766-5p, hsa-miR-3714, hsa-miR-8085, hsa-miR-149-5p, hsa-miR-608, hsa-miR-6818-5p, hsa-miR-762, hsa-miR-4524a-3p, hsa-miR-516b-5p, hsa-miR-4638-5p, hsa-miR-3185, hsa-miR-3918, hsa-miR-509-3p, hsa-miR-548ap-5p, hsa-miR-8067, hsa-miR-5196-5p, hsa-miR-580-5p, hsa-miR-4692, hsa-miR-374a-5p, hsa-miR-6819-5p, hsa-miR-22-5p, hsa-miR-6739-5p, hsa-miR-378a-5p, hsa-miR-4458,
hsa-miR-637, hsa-miR-4325, hsa-miR-548f-5p, hsa-miR-4701-5p, hsa-miR-223-5p, hsa-miR-4781-5p, hsa-miR-4478, hsa-miR-6857-5p, hsa-miR-548aq-5p, hsa-miR-29c-5p, hsa-miR-143-5p, hsa-miR-4713-3p, hsa-miR-1228-3p, hsa-miR-190a-5p, hsa-miR-937-3p, hsa-miR-7852-3p, hsa-miR-4320, hsa-miR-224-3p, hsa-miR-6878-5p, hsa-miR-7159-3p, hsa-miR-2116-5p, hsa-miR-107, hsa-miR-1827, hsa-miR-8064, hsa-miR-6749-3p,
hsa-miR-4755-3p, hsa-miR-8054, hsa-miR-519d-3p, hsa-miR-450b-5p, hsa-miR-579-3p, hsa-miR-4433b-5p, hsa-miR-1227-3p, hsa-miR-6741-3p, hsa-miR-4673, hsa-miR-3689c, hsa-miR-4661-5p, hsa-miR-3619-5p, hsa-miR-196b-5p, hsa-miR-212-3p, hsa-miR-1180-5p, hsa-miR-6872-3p, hsa-miR-592, hsa-miR-451a, hsa-miR-487a-3p, hsa-miR-339-5p, hsa-miR-670-3p, hsa-miR-3137, hsa-miR-548aj-3p, hsa-miR-3616-5p, hsa-miR-153-5p,
hsa-miR-4269, hsa-miR-4328, hsa-miR-518a-3p, hsa-miR-2116-3p, hsa-miR-136-5p, hsa-miR-4436b-3p, hsa-miR-29b-3p, hsa-miR-3924, hsa-miR-4662a-5p, hsa-miR-4778-5p, hsa-miR-23c, hsa-miR-30e-5p, hsa-miR-425-5p, hsa-miR-5011-5p, hsa-miR-3187-5p, hsa-miR-3190-5p, hsa-miR-2117, hsa-miR-6871-5p, hsa-miR-2467-3p, hsa-miR-6748-5p, hsa-miR-7843-5p, hsa-miR-10a-3p, hsa-miR-27a-3p, hsa-miR-331-3p, hsa-miR-150-5p,
hsa-miR-18a-5p, hsa-miR-520b-3p, hsa-miR-3936, hsa-miR-7845-5p, hsa-miR-185-3p, hsa-miR-4683, hsa-miR-6856-5p, hsa-miR-15a-3p, hsa-miR-6869-5p, hsa-miR-6830-3p, hsa-miR-4764-5p, hsa-miR-4761-3p, hsa-miR-8485, hsa-miR-4784, hsa-miR-372-3p, hsa-miR-490-5p, hsa-miR-21-5p, hsa-miR-4516, hsa-miR-6720-5p, hsa-miR-6504-3p, hsa-miR-761, hsa-miR-3150a-3p, hsa-miR-548ak, hsa-miR-4262, hsa-miR-4782-5p,
hsa-miR-2682-3p, hsa-miR-5010-3p, hsa-miR-3914, hsa-miR-6751-5p, hsa-miR-6715b-5p, hsa-miR-548aa, hsa-miR-6849-5p, hsa-miR-432-5p, hsa-miR-654-5p, hsa-miR-885-5p, hsa-miR-6883-5p, hsa-miR-8068, hsa-miR-5696, hsa-miR-3125, hsa-miR-4639-3p, hsa-miR-4482-3p, hsa-miR-6845-3p, hsa-miR-466, hsa-miR-4255, hsa-miR-656-5p, hsa-miR-6836-3p, hsa-miR-548ah-3p, hsa-miR-614, hsa-miR-4278, hsa-miR-4257,
hsa-miR-4653-3p, hsa-miR-3132, hsa-miR-4253, hsa-miR-30c-2-3p, hsa-miR-6892-3p, hsa-miR-6769b-5p, hsa-miR-25-5p, hsa-miR-4731-5p, hsa-miR-3689d, hsa-miR-603, hsa-miR-144-3p, hsa-miR-513a-3p, hsa-miR-324-3p, hsa-miR-448, hsa-miR-323b-3p, hsa-miR-518a-5p, hsa-miR-550a-3-5p, hsa-miR-1284, hsa-miR-483-5p, hsa-miR-4445-3p, hsa-let-7g-3p, hsa-miR-409-5p, hsa-miR-449b-3p, hsa-miR-511-5p, hsa-miR-4797-5p,
hsa-miR-6763-5p, hsa-miR-200a-5p, hsa-miR-548ay-5p, hsa-miR-4747-5p, hsa-miR-98-5p, hsa-miR-3164, hsa-miR-4703-5p, hsa-miR-96-5p, hsa-miR-205-5p, hsa-miR-1271-3p, hsa-miR-216a-3p, hsa-miR-6843-3p, hsa-miR-1295b-5p, hsa-miR-892a, hsa-miR-4279, hsa-miR-4736, hsa-miR-6821-3p, hsa-miR-4738-3p, hsa-miR-186-5p, hsa-miR-590-3p, hsa-miR-6801-3p, hsa-miR-6758-3p, hsa-miR-661, hsa-miR-302a-3p, hsa-miR-3175,
hsa-miR-3613-3p, hsa-miR-3978, hsa-miR-939-5p, hsa-miR-25-3p, hsa-miR-181c-5p, hsa-miR-6826-3p, hsa-miR-6742-3p, hsa-miR-3123, hsa-miR-4639-5p, hsa-miR-1288-5p, hsa-miR-5189-3p, hsa-miR-150-3p, hsa-miR-3663-5p, hsa-miR-6769b-3p, hsa-miR-5580-5p, hsa-miR-134-5p, hsa-miR-1303, hsa-miR-6765-5p, hsa-miR-6756-3p, hsa-miR-3675-3p, hsa-miR-1321, hsa-miR-20a-5p, hsa-miR-195-5p, hsa-miR-2278, hsa-miR-520c-3p,
hsa-miR-483-3p, hsa-miR-410-3p, hsa-miR-148b-3p, hsa-miR-210-3p, hsa-miR-4725-3p, hsa-miR-147a, hsa-miR-1193, hsa-miR-214-5p, hsa-miR-7515, hsa-miR-6736-5p, hsa-let-7a-5p, hsa-miR-485-3p, hsa-miR-1263, hsa-miR-6891-5p, hsa-miR-4735-5p, hsa-miR-2355-3p, hsa-miR-7109-3p, hsa-miR-302c-3p, hsa-miR-33a-5p, hsa-miR-362-5p, hsa-miR-6780a-3p, hsa-miR-6782-5p, hsa-miR-6077, hsa-miR-1285-5p, hsa-miR-6826-5p,
hsa-miR-4291, hsa-miR-6873-3p, hsa-miR-6884-5p, hsa-miR-642b-3p, hsa-miR-34a-3p, hsa-miR-216b-5p, hsa-miR-206, hsa-miR-551b-5p, hsa-miR-2276-5p, hsa-miR-487b-3p, hsa-miR-4531, hsa-miR-6806-5p, hsa-miR-6780a-5p, hsa-miR-432-3p, hsa-miR-7158-3p, hsa-miR-6735-5p, hsa-miR-1343-5p, hsa-miR-514a-3p, hsa-miR-4295, hsa-miR-6502-3p, hsa-miR-23a-3p, hsa-miR-203b-3p, hsa-miR-6895-3p, hsa-miR-185-5p, hsa-miR-373-3p,
hsa-miR-4732-3p, hsa-miR-4456

microRNA set: negative regulation of neuron apoptotic process (GO:0043524)
